Organism: Xenopus laevis
Source: Alliance of Genome Resources disease annotations
Evidence codes: IEA electronic annotation

Associated genes (2):
- wnt10a.L (Wnt family member 10A L homeolog): implicated via orthology, IEA based on WNT10A (Hsa)
- wnt10a.S (Wnt family member 10A S homeolog): implicated via orthology, IEA based on WNT10A (Hsa)

Disease: Schopf-Schulz-Passarge syndrome
An ectodermal dysplasia characterized by multiple eyelid apocrine hidrocystomas, palmoplantar keratoderma, hypotrichosis, hypodontia and nail dystrophy that has material basis in homozygous or compound heterozygous mutation in the WNT10A gene on chromosome 2q35.
Identifier: DOID:0111647
Synonyms: eccrine tumors-ectodermal dysplasia; eccrine tumors with ectodermal dysplasia; keratosis palmoplantaris-cystic eyelids-hypodontia-hypotrichosis syndrome; keratosis palmoplantaris with cystic eyelids, hypodontia, and hypotrichosis; palmoplantar hyperkeratosis-cystic eyelids-hypodontia-hypotrichosis syndrome; palmoplantar keratoderma-cystic eyelids-hypodontia-hypotrichosis syndrome
Parent terms: is a autosomal dominant disease; is a anodontia; is a ectodermal dysplasia; is a eyelid benign neoplasm; is a palmoplantar keratosis; is a hypotrichosis
